SU 5402
Homo sapiens, Harmonizome dataset CTD Gene-Chemical Interactions

An oxindole that is 3-methyleneoxindole in which one of the hydrogens of the methylene group is substituted by a 3-(2-carboxyethyl)-4-methyl-1H-pyrrol-2-yl group. It is an ATP-competitive inhibitor of the tyrosine kinase activity of fibroblast growth factor receptor 1. (Chemical Entities of Biological Interest Ontology, CHEBI_63449)

Link: http://ctdbase.org/detail.go?type=chem&acc=C105686
Set type: chemical
Association: gene-chemical associations by manual literature curation
Measurement: association by literature curation

Genes (16):
AKT1, BMPR2, CEP43, FGF1, FGF2, FGF20, FGFR1, FGFR3, FSHB, HIF1A, KITLG, MAPK1, MAPK14, MAPK3, STAT3, TNF
